Organism: Homo sapiens
Source: DisGeNET, all sources
Class: Anatomical Abnormality

Score 0.1 to 0.3 (7):
- CD36 (CD36 molecule (CD36 blood group))
- DMPK (DM1 protein kinase)
- POR (cytochrome p450 oxidoreductase)
- SRD5A2 (steroid 5 alpha-reductase 2)
- DNM1L (dynamin 1L)
- YARS2 (tyrosyl-tRNA synthetase 2)
- KCTD1 (potassium channel tetramerization domain containing 1)

Disease: Abnormality of the endocrine system
UMLS: C4025823
